Organism: Arabidopsis thaliana
Source: Gene Ontology annotations
Aspect: molecular function
Evidence codes: EXP inferred from experiment; IEA electronic annotation

Genes annotated directly (1):
- ADCL (D-aminoacid aminotransferase-like PLP-dependent enzymes superfamily protein): enables, EXP PMID:18318836; IEA

GO term: D-alanine:2-oxoglutarate transaminase activity
Catalysis of the reaction: D-alanine + 2-oxoglutarate = pyruvate + D-glutamate.
Identifier: GO:0047810
Synonyms: D-alanine aminotransferase activity; D-alanine-2-oxoglutarate aminotransferase activity
Parent terms: is a amino acid transaminase activity
